Organism: Dictyostelium discoideum
Source: Gene Ontology annotations
Aspect: biological process
Evidence codes: IBA biological aspect of ancestor

Genes annotated directly (1):
- mcfK (mitochondrial substrate carrier family protein): involved in, IBA

GO term: thiamine pyrophosphate transmembrane transport
The process in which thiamine pyrophosphate is transported across a membrane.
Identifier: GO:0030974
Synonyms: thiamin diphosphate transport; thiamin pyrophosphate transport; thiamine diphosphate transport; TPP transport
Parent terms: is a quaternary ammonium group transport; is a organophosphate ester transport; is a thiamine transmembrane transport
